microRNA set: GO0042975 peroxisome proliferator activated receptor binding
Species: Mus musculus
Database: miEAA, miRWalk GO mature

microRNAs (15):
mmu-miR-146a-5p, mmu-miR-132-3p, mmu-miR-7b-5p, mmu-miR-324-3p, mmu-miR-541-5p, mmu-let-7b-5p, mmu-miR-155-5p, mmu-miR-340-5p, mmu-miR-17-5p, mmu-miR-9-5p, mmu-miR-133a-3p, mmu-miR-149-5p, mmu-miR-26a-5p, mmu-miR-15a-5p, mmu-mir-132
